Organism: Bos taurus
Source: Gene Ontology annotations
Aspect: biological process
Evidence codes: IEA electronic annotation

Genes annotated directly: involved in, IEA (4):
- ASIC2 (acid sensing ion channel subunit 2)
- ASIC3 (acid sensing ion channel subunit 3)
- PKD1L3 (polycystin 1 like 3, transient receptor potential channel interacting)
- PKD2L1 (polycystin 2 like 1, transient receptor potential cation channel)

GO term: sensory perception of sour taste
The series of events required to receive a sour taste stimulus, convert it to a molecular signal, and recognize and characterize the signal. This is a neurological process.
Identifier: GO:0050915
Synonyms: sour taste perception
Parent terms: is a sensory perception of taste
